GO term: lymphocyte chemotaxis across high endothelial venule
Species: Rattus norvegicus
Database: Gene Ontology annotations
Description: The movement of a lymphocyte to cross a high endothelial venule in response to an external stimulus.
Identifier: GO:0002518
Parent terms: is a lymphocyte chemotaxis
Child terms with annotated genes: B cell chemotaxis across high endothelial venule (1)
Aspect: biological process
Evidence codes: ISO sequence orthology

Genes annotated directly (1):
- Cxcl13 (C-X-C motif chemokine ligand 13): involved in, ISO
